Organism: Caenorhabditis elegans
Source: WormEnrichr library GO Biological Process AutoRIF
Set type: genes linked to the term through PubMed papers that mention both

Genes (50):
tph-1, acc-1, atf-7, ocr-2, nhr-114, unc-5, unc-43, lgc-56, lgc-53, daf-16, inx-16, ser-3, daf-19, mod-5, clp-9, bas-1, gpb-1, eat-2, ctl-3, mod-1, aak-2, flp-21, lite-1, ser-6, dkf-2,
ser-7, bec-1, mig-21, pkc-1, dpy-19, hif-1, tir-1, sir-2.1, ser-1, egl-1, cyp-35A2, cat-4, aak-1, ser-5, npr-1, ser-4, daf-7, ctl-2, sod-1, gcn-2, egl-30, rsks-1, skn-1, acc-2, daf-28

Gene set: tryptophan catabolic process (GO:0006569)
